Disease: microphthalmia, syndromic 12
Species: Homo sapiens
Database: GenCC gene-disease validity submissions
Identifier: MONDO:0014229

Genes (1):
- RARB (retinoic acid receptor beta): moderate (autosomal dominant, Ambry Genetics); definitive (autosomal dominant, ClinGen) PMID:9240560 PMID:9883728; strong (autosomal dominant, Labcorp Genetics (formerly Invitae)) PMID:27120018; definitive (autosomal dominant, G2P) PMID:24075189 PMID:27120018; 5 more
